organ induction
Homo sapiens, miEAA, miRPathDB GO Biological process mature

microRNAs (3):
- hsa-miR-31-5p
- hsa-miR-3619-3p
- hsa-miR-448
